GO term: L-methylmalonyl-CoA metabolic process
Species: Homo sapiens
Database: Gene Ontology annotations
Description: The chemical reactions and pathways involving L-methylmalonyl-CoA, the L-enantiomer of 2-carboxypropanoyl-CoA. S-methylmalonyl-CoA is an intermediate in the beta oxidation of odd-numbered fatty acids in animals.
Identifier: GO:0046491
Synonyms: L-methylmalonyl-CoA metabolism
Parent terms: is a acyl-CoA metabolic process
Aspect: biological process
Evidence codes: IBA biological aspect of ancestor; IDA direct assay

Genes annotated directly (1):
- MCEE (methylmalonyl-CoA epimerase): involved in, IDA PMID:11481338; IBA
